Organism: Mus musculus
Source: singleCellBase
Tissue: Cochlea

Markers, PMID 30063705 (1):
- Plp

Cell type: Satellite cells, Cochlea
Papers: High-resolution transcriptional dissection of in vivo Atoh1-mediated hair cell conversion in mature cochleae identifies Isl1 as a coreprogramming factor
